GO term: positive regulation of double-strand break repair
Species: Schizosaccharomyces pombe
Database: Gene Ontology annotations
Description: Any process that activates or increases the frequency, rate or extent of double-strand break repair.
Identifier: GO:2000781
Parent terms: is a positive regulation of DNA repair; is a regulation of double-strand break repair
Regulates: positively regulates double-strand break repair
Child terms with annotated genes: positive regulation of double-strand break repair via homologous recombination (1); positive regulation of double-strand break repair via nonhomologous end joining (1)
Aspect: biological process
Evidence codes: IMP mutant phenotype

Genes annotated directly (2):
- hhp1 (serine/threonine protein kinase (CK1 family) Hhp1): involved in, IMP PMID:39387272
- hhp2 (serine/threonine protein kinase (CK1 family) Hhp2): involved in, IMP PMID:39387272

Further genes annotated to more specific terms (2):
- dsk1 (SR protein-specific kinase Dsk1)
- pph3 (serine/threonine protein phosphatase)
